# protein catabolic process

Organism: Gallus gallus
Source: Gene Ontology annotations
Aspect: biological process
Further genes annotated only to more specific terms: 477
Evidence codes: IBA biological aspect of ancestor; IEA electronic annotation; ISS sequence or structural similarity

The chemical reactions and pathways resulting in the breakdown of a protein by the destruction of the native, active configuration, with or without the hydrolysis of peptide bonds.

Genes annotated directly (7):
- LGMN (legumain): involved in, IEA; IBA
- CAPN3 (calpain 3): involved in, IEA; ISS
- CLPX (caseinolytic mitochondrial matrix peptidase chaperone subunit): involved in, IBA; IEA
- DIEXF (digestive organ expansion factor homolog (zebrafish)): involved in, IEA; ISS
- CTSB (cathepsin B): involved in, IBA; IEA
- PSMB3 (proteasome 20S subunit beta 3): involved in, IEA; IBA
- PSMB5 (proteasome subunit beta 5): involved in, IEA; IBA

Genes annotated directly: involved in, IEA (44):
- A0A8V0XZ67
- ADAMTS12 (ADAM metallopeptidase with thrombospondin type 1 motif 12)
- ADAMTS7 (ADAM metallopeptidase with thrombospondin type 1 motif 7)
- AFG3L2 (AFG3 like matrix AAA peptidase subunit 2)
- BLOC1S2 (biogenesis of lysosomal organelles complex 1 subunit 2)
- CAPN2 (calpain 2)
- CASP7 (caspase 7)
- CASP8 (caspase 8)
- CUL2 (cullin 2)
- CUL3 (cullin 3)
- DDI2 (DNA damage inducible 1 homolog 2)
- DENND3 (DENN domain containing 3)
- FAP (fibroblast activation protein alpha)
- GZMA (granzyme A)
- HTRA2 (HtrA serine peptidase 2)
- IDE (insulin degrading enzyme)
- IL17RA (interleukin 17 receptor A)
- KLHL2 (kelch like family member 2)
- LOC107050229 (glucosylceramidase-like)
- LONP1 (lon peptidase 1, mitochondrial)
- LONP2 (lon peptidase 2, peroxisomal)
- LRSAM1 (leucine rich repeat and sterile alpha motif containing 1)
- MDM2 (MDM2 proto-oncogene)
- NOTCH1 (notch 1)
- NQO1 (NAD(P)H quinone dehydrogenase 1)
- PARK2 (parkin RBR E3 ubiquitin protein ligase)
- PCASP1 (paracaspase 1)
- PSMA1 (proteasome subunit alpha 1)
- PSMA2 (proteasome subunit alpha 2)
- PSMA3 (proteasome subunit alpha 3)
- PSMA5 (proteasome subunit alpha 5)
- PSMA6 (proteasome subunit alpha 6)
- PSMA7 (proteasome subunit alpha 7)
- PSMB1 (proteasome subunit beta 1)
- PSMB2 (proteasome subunit beta 2)
- PSMB4 (proteasome subunit beta 4)
- PSMB7 (proteasome subunit beta 7)
- SIAH1 (siah E3 ubiquitin protein ligase 1)
- SQSTM1 (sequestosome 1)
- STUB1 (STIP1 homology and U-box containing protein 1)
- TRIM24 (tripartite motif containing 24)
- UBR1 (ubiquitin protein ligase E3 component n-recognin 1)
- UBR2 (ubiquitin protein ligase E3 component n-recognin 2)
- UCHL3 (ubiquitin C-terminal hydrolase L3)

Genes annotated directly: involved in, IBA (20):
ACRL CTSC CTSH CTSK CTSL2 CTSO CTSS DPP7 GID4 LOC100857883 LOC418421 LOC420160 LOC426093 PITRM1 RNF123 RSPRY1 TMPRSS4 TMPRSS5 TMPRSS7 UCHL1

Identifier: GO:0030163
Synonyms: cellular protein breakdown; cellular protein catabolic process; cellular protein catabolism; cellular protein degradation; protein breakdown; protein catabolism
Parent terms: is a macromolecule catabolic process; is a protein metabolic process
Child terms with annotated genes: protein quality control for misfolded or incompletely synthesized proteins (16); glycoprotein catabolic process (29); protein catabolic process in the vacuole (9); epidermal growth factor catabolic process (1); proteasomal protein catabolic process (293); modification-dependent protein catabolic process (411); low-density lipoprotein particle receptor catabolic process (1); mitochondrial protein catabolic process (5); lipoprotein catabolic process (1); chaperone-mediated autophagy (3); protein catabolic process at synapse (3); insulin catabolic process (3)
